xanthinuria type II
Xenopus laevis, Alliance of Genome Resources disease annotations

A xanthinuria characterized by deficiency of xanthine dehydrogenase and aldehyde oxidase that has material basis in homozygous or compound heterozygous mutation in the MOCOS gene on chromosome 18q12.

Identifier: DOID:0070453
Synonyms: combined deficiency of xanthine dehydrogenase and aldehyde oxidase; MOCOS-RELATED CONDITION; XAN2; xanthinuria type 2
Parent terms: is a xanthinuria
Evidence codes: IEA electronic annotation

Associated genes (1):
- mocos.S (molybdenum cofactor sulfurase S homeolog): implicated via orthology, IEA based on MOCOS (Hsa)
